# positive regulation of ERAD pathway

Organism: Sus scrofa
Source: Gene Ontology annotations
Aspect: biological process
Evidence codes: IBA biological aspect of ancestor; IEA electronic annotation

Any process that activates or increases the frequency, rate or extent of ERAD pathway.

Genes annotated directly (3):
- ATXN3 (ataxin 3): involved in, IBA; IEA
- RNFT1 (ring finger protein, transmembrane 1): involved in, IEA; IBA
- TMEM259 (transmembrane protein 259): involved in, IBA; IEA

Genes annotated directly: involved in, IEA (10):
- USP13 (ubiquitin specific peptidase 13)
- STUB1 (STIP1 homology and U-box containing protein 1)
- LIMK2 (LIM domain kinase 2)
- RNFT2 (ring finger protein, transmembrane 2)
- TMX1 (thioredoxin related transmembrane protein 1)
- UBQLN1 (ubiquilin 1)
- HERPUD1 (homocysteine inducible ER protein with ubiquitin like domain 1)
- BCAP31 (B cell receptor associated protein 31)
- BAG6 (BAG cochaperone 6)
- UBQLN2 (ubiquilin 2)

Identifier: GO:1904294
Synonyms: positive regulation of endoplasmic reticulum-associated degradation; up regulation of endoplasmic reticulum-associated degradation; up regulation of ERAD pathway; up-regulation of endoplasmic reticulum-associated degradation; up-regulation of ERAD pathway; upregulation of endoplasmic reticulum-associated degradation
Parent terms: is a positive regulation of proteasomal protein catabolic process; is a regulation of ERAD pathway; is a positive regulation of response to endoplasmic reticulum stress
Regulates: positively regulates ERAD pathway
